Organism: Homo sapiens
Source: Alliance of Genome Resources disease annotations
Evidence codes: IAGP association of genotype and phenotype

Associated genes (1):
- PDE1C (phosphodiesterase 1C): implicated, IAGP

Disease: autosomal dominant nonsyndromic deafness 74
An autosomal dominant nonsyndromic deafness that has material basis in heterozygous mutation in the PDE1C gene on chromosome 7p14.3.
Identifier: DOID:0112165
Synonyms: autosomal dominant deafness 74; DFNA74; HEARING LOSS, AUTOSOMAL DOMINANT 74
Parent terms: is a autosomal dominant nonsyndromic deafness
